Organism: Homo sapiens
Source: Harmonizome dataset TargetScan Predicted Conserved microRNA Targets
Set type: microRNA
Association: target gene-microRNA associations predicted using conserved miRNA seed sequences
Measurement: association by computational motif search

Genes (216):
PITPNM3, TTPAL, SYNGAP1, NLK, TXLNG, IGFBP3, STAG2, PITPNB, NRF1, PDGFRA, RAN, HIPK2, LGSN, ARMC1, RFC1, CTNND1, ERLIN2, SLC32A1, CILP, CLNS1A, MYLK3, ATP6V1A, SMAP1, RCOR1, PPP1CC,
L3MBTL4, LHFPL2, ETF1, C1orf21, SLC4A8, HAUS3, CTNNA1, ANK2, ADCYAP1, ADAMTS5, HTR7, PPP4R3B, HNRNPD, CCDC85C, SYNGR1, P4HA1, DDX52, ELAVL1, CECR2, VAX1, NUP153, FOXJ2, FBXW7, RAB5B, HERC4,
AGO2, RFX1, CYLD, PIANP, NLGN1, PITPNA, MEAF6, HDDC3, XYLT1, ZSCAN25, EBF3, UBFD1, DNAJB7, LANCL2, TAL1, GRIA2, AFM, MYPOP, NF2, UBE2R2, ZIC3, DACT1, GRIN2B, ADAT2, SST,
USP4, KPNA6, FZD3, SMYD5, CHIC2, MARCHF5, STAM, NHLH2, GAB2, SCAMP1, RGMA, TAOK3, E2F7, RBM27, TCEANC2, CACNG2, FBXO21, UBN2, DIP2C, RCAN2, KCTD7, SAR1A, NFYB, ZBTB18, TOR1AIP2,
KCNJ12, CTTNBP2NL, ZNF277, OSBP, SV2A, CHRNA2, PPFIBP1, IGFBP5, CBX3, UBR3, ZNF217, RALGPS1, CCDC71L, FBXO41, SYN1, IKZF1, SSR3, GRIN3A, FOXP2, SPTLC3, CHEK1, CHST11, GAREM1, RNF26, HYCC2,
LAMA4, DPP3, PAFAH1B1, DCUN1D4, SRL, SNTB2, CMTM4, KLLN, GRIK2, SLC28A3, ARHGAP44, EPB41L3, SLC6A2, AJAP1, ZXDC, SLC9A2, USP31, SMG1, ZNF292, SELENOI, TIAL1, ZMYM2, CNBP, OTUB1, MAB21L1,
KCTD5, GGA2, UBE2W, CCNG2, FBXW2, ELOVL4, DSEL, PAX7, VTI1A, PDIK1L, MACC1, ARK2C, HOXA3, WIPI2, BCL7A, TENT4A, NFYA, EIF4E, SYNCRIP, CHIC1, RBM19, PEG10, GDF11, ELAVL3, SPIN1,
WDTC1, LSAMP, FBXO33, RXRA, SSH2, ANK3, SPPL3, CLYBL, AGAP2, CBL, TMEM135, MAFG, ZBED4, GLG1, PPM1E, MAPK1, PTPMT1, MCTS1, BRWD3, GPAT4, SUSD6, ATP2B1, FAM199X, CPEB4, C22orf46P,
MEF2A, TCF4, UBE2H, PTCD1, ATP5MF-PTCD1, TMEM151B, MDM4, GATAD2B, KCNA1, NEUROD2, ADCY1, KMT2D, ZNF618, PLEKHM3, CNP, ACVR1C

Gene list: hsa-miR-197
Link: http://www.targetscan.org/cgi-bin/targetscan/vert_70/targetscan.cgi?mirg=hsa-miR-197
